Organism: Xenopus tropicalis
Source: Gene Ontology annotations
Aspect: biological process
Evidence codes: IBA biological aspect of ancestor; ISS sequence or structural similarity

Genes annotated directly (3):
- naa50 (N(alpha)-acetyltransferase 50, NatE catalytic subunit): acts upstream of or within, ISS
- sgo1 (shugoshin 1): involved in, IBA
- sgo2 (shugoshin 2): involved in, IBA

GO term: mitotic sister chromatid cohesion, centromeric
The cell cycle process in which centromeres of sister chromatids are joined during mitosis.
Identifier: GO:0071962
Synonyms: centromeric mitotic sister chromatin cohesion; mitotic sister chromatid cohesion at centromere; sister chromatid cohesion at centromere at mitosis
Parent terms: is a mitotic sister chromatid cohesion; is a centromeric sister chromatid cohesion
